CTD Gene-Chemical Interactions
Organism: Homo sapiens
Source: Harmonizome
Chemical-gene interactions curated from literature

## N-(3-phenoxycinnamyl)acetohydroxamic acid
Genes: ALK, ALOX5, CASP3

## calycosin-7-O-beta-D-glucoside
Genes: HIF1A

## (1R-(exo,exo))-3-(4-fluorophenyl)-8-methyl-8- azabicyclo(3.2.1)octane-2-carboxylic acid, methyl ester
Genes: SLC6A3

## Corticotropin-Releasing Hormone
Genes: CRHR1

## fructose-1,6-diphosphate
Genes: GAPDH, MAPK1, MAPK3, NOS2

## Pantothenic Acid
A member of the class of pantothenic acids that is an amide formed from pantoic acid and beta-alanine. (Chemical Entities of Biological Interest Ontology, CHEBI_7916)
Genes: HMOX1, MYB, PIM1

## Pulmonary Surfactants
Genes: NOS2, SFTPD

## tri-xylenyl phosphate
Genes: KCNH2

## alpha-naphthyl thiourea
A naphthalene that has formula C11H10N2S. (Chemical Entities of Biological Interest Ontology, CHEBI_82256)
Genes: FMO3

## isocupressic acid
Genes: TRPA1

## clindamycin phosphate
An amino sugar phosphate that has formula C18H34ClN2O8PS. (Chemical Entities of Biological Interest Ontology, CHEBI_3746)
Genes: PON1

## delta(9)-tetrahydrocannabinolic acid
A diterpenoid that is 6a,7,8,10a-tetrahydro-6H-benzo[c]chromene substituted at position 1 by a hydroxy group, positions 6, 6 and 9 by methyl groups and at position 3 by a pentyl group. A biosynthetic precursor to Delta(9)-tetrahydrocannabinol, the principal psychoactive constituent of the cannabis plant. (Chemical Entities of Biological Interest Ontology, CHEBI_67078)
Genes: FOSB

## 4'-cyanobiphenyl-4-sulfonic acid (6-aminopyridin-2-yl)amide
Genes: HSD11B1

## 9-amino-6-chloro-2-methoxyacridine
Genes: CES1, CES2

## chloroquine diphosphate
Genes: APP, ATP2A2, SLC10A2

## 4-amylcinnamoylanthranilic acid
Genes: SLC13A2

## alpha-methyl-4-carboxyphenylglycine
Genes: MAPK1, MAPK3

## aflatoxin B1-bovine serum albumin
Genes: EPHX1, GSTM1

## estradiol-17 beta-3-methyl ether
Genes: CYP2C19, CYP3A4

## 17-N,N-diethylcarbamoyl-4-methyl-4-azaandrostane-3-one
Genes: SRD5A1

## cyclohexyl carbamic acid 3'-carbamoylbiphenyl-3-yl ester
Genes: FAAH, HTR2A, TRPA1, TRPM8

## adenosine 5'-tetraphosphate
An organophosphate oxoanion that is the pentaanionic form of adenosine 5'-tetraphosphate. (Chemical Entities of Biological Interest Ontology, CHEBI_58450)
Genes: NUDT10, NUDT11

## prostaglandin E2 glyceryl ester
Genes: CASP3, CES1, CES2, MGLL, NFKB1, PTGS2

## 3-chloroperbenzoic acid
A peroxy acid that has formula C7H5ClO3. (Chemical Entities of Biological Interest Ontology, CHEBI_52091)
Genes: ODC1

## cisplatin-deoxy(guanosine monophosphate guanosine) adduct
Genes: XPA

## strontium chloride
Genes: ALPP

## beta-conglycinin protein, Glycine max
Genes: FASN

## ZD 9331
Genes: CDKN1A, IFNG, TYMS

## 3-methyl-N-phenyl-N-(3-(piperidin-1-yl)propyl)benzofuran-2-carboxamide
Genes: SIGMAR1, VDAC2

## APETx2 protein, Anthopleura elegantissima
Genes: SCN10A, SCN8A

